# 17699766-Table1a

Organism: Homo sapiens
Source: Harmonizome dataset GeneSigDB Published Gene Signatures
Set type: PubMedID
Association: gene-PubMedID associations by PubMedID of publication reporting gene signature
Measurement: association by data aggregation

Genes (14):
ATF3, BTG2, CPM, FBXW7, GPR87, MCM10, MDM2, PMAIP1, PPM1D, RALGDS, SESN2, TOB1, TP53INP1, TTC17

Study: PMID:17699766
Link: http://genesigdb.org/genesigdb/signaturedetail.jsp?signatureId=17699766-Table1a
